Relations of Homo sapiens LAMP2 in MSigDB transcription factor motif sets, through Pathway Commons

LAMP2 has its expression controlled by HNF4A; LEF1; MAF; MAZ; NR2F2; PITX2; PPARA; SP1; SP3; SPI1; VDR; ZNF384.